Organism: Mus musculus
Source: Gene Ontology annotations
Aspect: biological process
Evidence codes: IEA electronic annotation; IMP mutant phenotype; ISO sequence orthology; TAS traceable author statement

Genes annotated directly (8):
- Agr2 (anterior gradient 2): involved in, IMP PMID:25666625
- C3 (complement component 3): involved in, ISO
- Dlg1 (discs large MAGUK scaffold protein 1): involved in, TAS PMID:12766944
- Igf1r (insulin-like growth factor I receptor): involved in, IMP PMID:23300479
- Insr (insulin receptor): involved in, IEA; ISO
- Lep (leptin): involved in, IEA; ISO
- Plcb1 (phospholipase C, beta 1): involved in, IMP PMID:15474310
- Prkdc (protein kinase, DNA activated, catalytic polypeptide): involved in, ISO; IEA

Further genes annotated to more specific terms (219):
Adrb1, Fdps, Ptger4, Arhgap32, Wnt5a, Gsk3b, Adnp, Eif2b2, Ghsr, Cxcr4, Mecp2, Trpv2, Gata4, Sox15, Cxcl12, Celf1, Ccnb1, Ghr, Rims1, Tbx5, Sirt1, Hsf1, Slc6a3, Picalm, Fgfr1,
Sptbn4, Rasal1, Tgfbr3, Mtor, Gli1, Acacb, Foxs1, Sgip1, Efna5, Ghrh, Nipbl, Pex5, Limk1, Ppib, Capn3, Ghrhr, Pum2, Megf8, Lpar3, Hopx, Serpine1, Rps6kb1, Rbpj, Vil1, Zp3,
Map1b, Hlx, Tbx2, Crabp2, Cdkl5, Cacng7, Adrb2, Ncam1, Vim, Srf, Ist1, Ngf, Tbx1, Mapt, Dio3, Trpc5, Gh, Golga4, Pafah1b1, Hamp, Edn1, Wnt3, Jup, L1cam, Ctnnd2,
Pak1, Cpne9, Ntrk3, Sema4d, Fgfr2, Apoe, Anapc2, Map3k13, Syt3, Ddx39b, Bmp10, Dscam, Pls1, Stat5b, Tbx20, Rims2, Slc25a4, Bmpr1a, Mef2c, Bbs2, Islr2, Bmpr2, Igf2, Prkn, Arx,
Pin1, Sema7a, Wt1, Mapk14, Drd2, Trip10, Ccn4, Syt4, Reg1, Agt, Pou3f2, Tnfrsf12a, Myo5b, Cd36, Nrp1, Cpne6, Mkks, Tshr, Macf1, Zfpm2, Itsn2, Rufy3, Dbn1, Cdh2, Akap6,
Gdi1, Myod1, Adcy10, Nedd4l, Shtn1, Twf2, Cyfip1, Ybx3, Smo, Cdk1, Lrp1, Notch1, Zfyve27, Parp2, Sash3, Smad7, Fgf9, Vegfa, Sema5a, Ntn1, Mapk1, Mul1, Akt1, Rag2, Fxn,
Ilk, Il7, Bcl11a, Syt2, Syt17, Unc13a, Ccnd2, Erbb4, Pou4f2, Pin1rt1, Nr3c1, Yap1, Disc1, Musk, Cdk20, Stx11, Sh3pxd2b, Pim1, Islr, Creb1, Pou1f1, Wnt2, Ep300, Cpne5, Mir675,
Fgf2, Dock4, Slc23a2, Ppard, Atp8a2, Ndel1, Nrg1, Actn3, Fn1, Fgf8, Rnf157, Cdh4, Gata6, Plaa, Bbs4, Bdnf, Csf1, Dll1, Eif4g2, Igf1, Stat5a, Gpr21, Flt3, Rtn4, Gpam,
Rnd2, Mtm1, Hamp2, Sh3glb1, Dcx, Ezr, Bcl2, Afdn, Syt1, Hey2, Ikzf1, Agrn, Cacna2d2, Serp1, Smurf1, Wnt3a, Prox1, Hmga2, Chd7

GO term: positive regulation of developmental growth
Any process that activates, maintains or increases the rate of developmental growth.
Identifier: GO:0048639
Synonyms: up regulation of developmental growth; up-regulation of developmental growth; upregulation of developmental growth
Parent terms: is a positive regulation of growth; is a regulation of developmental growth; is a positive regulation of developmental process
Regulates: positively regulates developmental growth
Child terms with annotated genes: positive regulation of multicellular organism growth (42); positive regulation of skeletal muscle tissue regeneration (10); positive regulation of axon extension (57); positive regulation of synaptic assembly at neuromuscular junction (3); positive regulation of organ growth (65); positive regulation of skeletal muscle tissue growth (6); positive regulation of collateral sprouting (14); positive regulation of sprouting of injured axon (4); positive regulation of chondrocyte hypertrophy (1); positive regulation of dendrite extension (29); positive regulation of epithelium regeneration (1); positive regulation of antral ovarian follicle growth (2)
